Organism: Rattus norvegicus
Source: Alliance of Genome Resources disease annotations
Evidence codes: IEA electronic annotation

Associated genes (1):
- Lztr1 (leucine zipper like post translational regulator 1): implicated via orthology, IEA based on LZTR1 (Hsa)

Disease: Noonan syndrome 2
A Noonan syndrome characterized by hypertrophic obstructive cardiomyopathy and that has material basis in homozygous or compound heterozygous mutation in the LZTR1 gene on chromosome 22q11.
Identifier: DOID:0060580
Synonyms: NS2
Parent terms: is a autosomal recessive disease; is a Noonan syndrome
